GO term: regulation of transmembrane transport
Species: Homo sapiens
Database: Gene Ontology annotations
Description: Any process that modulates the frequency, rate or extent of the directed movement of a solute from one side of a membrane to the other.
Identifier: GO:0034762
Synonyms: regulation of membrane transport
Parent terms: is a regulation of cellular process; is a regulation of transport
Regulates: regulates transmembrane transport
Child terms with annotated genes: regulation of long-chain fatty acid import across plasma membrane (6); regulation of D-glucose transmembrane transport (66); regulation of transmembrane transporter activity (73); negative regulation of transmembrane transport (124); positive regulation of transmembrane transport (172); regulation of monoatomic ion transmembrane transport (273); regulation of polyamine transmembrane transport (5); regulation of amino acid transmembrane transport (14); regulation of xenobiotic detoxification by transmembrane export across the plasma membrane (14); regulation of phosphate transmembrane transport (2); regulation of dipeptide transmembrane transport (2)
Aspect: biological process
Further genes annotated only to more specific terms: 392
Evidence codes: TAS traceable author statement

Genes annotated directly (1):
- CAB39 (calcium binding protein 39): involved in, TAS PMID:21423148
